Organism: Canis lupus familiaris
Source: Gene Ontology annotations
Aspect: cellular component
Evidence codes: IBA biological aspect of ancestor; IEA electronic annotation

Genes annotated directly: part of, IEA (17):
- AQR (aquarius intron-binding spliceosomal factor)
- BCAS2 (BCAS2 pre-mRNA processing factor)
- CACTIN (cactin, spliceosome C complex subunit)
- CASC3 (CASC3 exon junction complex subunit)
- CDC5L (cell division cycle 5 like)
- CWC22 (CWC22 spliceosome associated protein homolog)
- DHX8 (DEAH-box helicase 8)
- EIF4A3 (eukaryotic translation initiation factor 4A3)
- LOC611221 (protein FAM32A-like)
- NKAP (NFKB activating protein)
- PLRG1 (pleiotropic regulator 1)
- PRKRIP1 (PRKR interacting protein 1)
- PRPF8 (pre-mRNA processing factor 8)
- RBM8A (RNA binding motif protein 8A)
- SLU7 (SLU7 homolog, splicing factor)
- SNRNP40 (small nuclear ribonucleoprotein U5 subunit 40)
- SNRPB (small nuclear ribonucleoprotein polypeptides B and B1)

Genes annotated directly: part of, IBA; IEA (5):
A0A8I3PSY8, CRNKL1, EFTUD2, RBM22, XAB2

GO term: U2-type catalytic step 2 spliceosome
A spliceosomal complex that contains the U2, U5 and U6 snRNPs bound to a splicing intermediate in which the first catalytic cleavage of the 5' splice site has occurred. The precise subunit composition differs significantly from that of the catalytic step 1, or activated, spliceosome, and includes many proteins in addition to those found in the U2, U5 and U6 snRNPs.
Identifier: GO:0071007
Synonyms: major catalytic step 2 spliceosome
Parent terms: is a U2-type spliceosomal complex; is a catalytic step 2 spliceosome
